notochord morphogenesis
Mus musculus, miEAA, miRPathDB GO Biological process mature

microRNAs (8):
mmu-miR-1194, mmu-miR-1964-5p, mmu-miR-3473b, mmu-miR-369-3p, mmu-miR-374b-5p, mmu-miR-574-5p, mmu-miR-713, mmu-miR-762
